Organism: Homo sapiens
Source: Harmonizome dataset HPO Gene-Disease Associations
Set type: phenotype
Association: gene-phenotype associations by mapping disease genes to disease phenotypes
Measurement: association by data aggregation

Genes (18):
ACTG2, AP2S1, CASR, CDC73, CDKN1A, CDKN1B, CDKN2B, CDKN2C, CYP27B1, FOXI1, GNA11, GNAS, KCNJ10, MEN1, OCRL, RET, SLC26A4, VDR

Gene list: hyperparathyroidism
A parathyroid gland disease characterized by an overactivity of the parathyroid glands, leading to an excess of parathyroid hormone in the body. (Human Disease Ontology, DOID_13543)
Link: http://compbio.charite.de/hpoweb/showterm?id=HP:0000843
